Organism: Homo sapiens
Source: miEAA, miRTarBase mature

microRNAs (8):
hsa-miR-26b-5p, hsa-miR-24-3p, hsa-miR-374a-5p, hsa-miR-23a-3p, hsa-miR-186-5p, hsa-miR-192-5p, hsa-miR-484, hsa-miR-215-5p

microRNA set: TOP1
